Organism: Homo sapiens
Source: Enrichr library Virus-Host PPI P-HIPSTer 2020
Set type: human proteins that interact, or are predicted to interact, with a virus or viral protein
Resource: http://phipster.org/

Genes (15):
YWHAE, EP300, YWHAZ, CTNNB1, GRB2, BAG3, STAT3, SRC, ATM, FN1, VARS1, BRCA1, APP, STAT1, ESR1

Gene list: Human adenovirus 17 IIIa
